GO term: pseudouridine 5'-phosphatase activity
Species: Sus scrofa
Database: Gene Ontology annotations
Description: Catalysis of the reaction: pseudouridine 5'-phosphate + H2O = pseudouridine + phosphate.
Identifier: GO:1990738
Parent terms: is a phosphatase activity
Aspect: molecular function
Evidence codes: IEA electronic annotation

Genes annotated directly (1):
- LOC100521877 (pseudouridine-5'-phosphatase): enables, IEA
